Organism: Homo sapiens
Source: miEAA, miRPathDB GO Biological process mature

microRNAs (6):
- hsa-miR-4776-5p
- hsa-miR-3619-3p
- hsa-miR-26a-5p
- hsa-miR-29b-3p
- hsa-miR-34a-5p
- hsa-miR-133b

microRNA set: hepatocyte apoptotic process
